Gene set: PMC7053379-Table 1.XLSX-Table S3-Table S3 Differentally Expressed Genes In moDCs Stimulated With αGalNAc LPS Compared To Control LPS IRF6
Species: Homo sapiens
Database: Enrichr library Rummagene transcription factors
Study: PMC7053379
Set type: gene sets mined from supplementary tables of open-access papers
Resource: https://rummagene.com/

Genes (42):
- ABTB2 (ankyrin repeat and BTB domain containing 2)
- ACOX3 (acyl-CoA oxidase 3, pristanoyl)
- ADO (2-aminoethanethiol dioxygenase)
- AKAP5 (A-kinase anchoring protein 5)
- ANKRD33B (ankyrin repeat domain 33B)
- BATF (basic leucine zipper ATF-like transcription factor)
- BEST1 (bestrophin 1)
- BLNK (B cell linker)
- C1QTNF1 (C1q and TNF related 1)
- COL5A3 (collagen type V alpha 3 chain)
- CRLF2 (cytokine receptor like factor 2)
- CYRIA (CYFIP related Rac1 interactor A)
- DDIT4 (DNA damage inducible transcript 4)
- ECE1 (endothelin converting enzyme 1)
- GPAT3 (glycerol-3-phosphate acyltransferase 3)
- GPR132 (G protein-coupled receptor 132)
- GPR157 (G protein-coupled receptor 157)
- LPAR6 (lysophosphatidic acid receptor 6)
- MAMLD1 (mastermind like domain containing 1)
- MANEA (mannosidase endo-alpha)
- MAP3K14 (mitogen-activated protein kinase kinase kinase 14)
- MARCHF1 (membrane associated ring-CH-type finger 1)
- MXI1 (MAX interactor 1, dimerization protein)
- MYO1G (myosin IG)
- NDP (norrin cystine knot growth factor NDP)
- NLK (nemo like kinase)
- OGFOD3 (2-oxoglutarate and iron dependent oxygenase domain containing 3)
- OSGEPL1 (O-sialoglycoprotein endopeptidase like 1)
- RAP2A (RAP2A, member of RAS oncogene family)
- TRAF1 (TNF receptor associated factor 1)
- ZBTB1 (zinc finger and BTB domain containing 1)
- ZNF117 (zinc finger protein 117)
- ZNF490 (zinc finger protein 490)
- ZNF595 (zinc finger protein 595)
- ZNF639 (zinc finger protein 639)
- ZNF708 (zinc finger protein 708)
- ZNF716 (zinc finger protein 716)
- ZNF718 (zinc finger protein 718)
- ZNF726 (zinc finger protein 726)
- ZNF728 (zinc finger protein 728)
- ZNF732 (zinc finger protein 732)
- ZNF90 (zinc finger protein 90)
